Organism: Gallus gallus
Source: Gene Ontology annotations
Aspect: biological process
Evidence codes: IEA electronic annotation

Genes annotated directly (3):
- PEX16 (peroxisomal biogenesis factor 16): involved in, IEA
- PEX26 (peroxisomal biogenesis factor 26): involved in, IEA
- RAB7A (RAB7A, member RAS oncogene family): involved in, IEA

GO term: protein to membrane docking
The initial attachment of a protein to a target membrane, mediated by a proteins protruding from the target membrane. Docking requires only that the proteins come close enough to interact and adhere.
Identifier: GO:0022615
Synonyms: protein-membrane docking
Parent terms: is a membrane docking
